Disease: pheochromocytoma/paraganglioma syndrome 4
Species: Rattus norvegicus
Database: Rat Genome Database disease ontology annotations
Description: A paraganglioma characterized by the development of neuroendocrine tumors, usually in adulthood that has material_basis_in heterozygous mutation in the SDHB gene, which encodes the iron sulfur subunit of succinate dehydrogenase, on chromosome 1p36.
Identifier: DOID:0061219
Synonyms: carotid body tumors and multiple extraadrenal pheochromocytomas; familial extraadrenal pheochromocytoma; MULTIPLE HEAD AND NECK PARAGANGLIOMAS; Paragangliomas 4; PARAGANGLIOMAS, HEREDITARY EXTRAADRENAL; PGL4
Parent terms: is a Hereditary Paraganglioma-Pheochromocytoma Syndromes
Evidence codes: ISO sequence orthology

Genes annotated directly (1):
- Sdhb (succinate dehydrogenase complex iron sulfur subunit B): ISO from OMIM; ISO from ClinVar PMID:11404820
